Compound: CETYLPYRIDINIUM
Species: Homo sapiens
Database: Probes & Drugs

Targets (63):
- ABCB11 (ATP binding cassette subfamily B member 11): biochemical pActivity 4.23
- ACHE (acetylcholinesterase (Yt blood group)): biochemical pActivity 5.33; cellular pActivity 5.56
- ADORA3 (adenosine A3 receptor): biochemical pActivity 5.49; cellular pActivity 5.44
- ADRA1A (adrenoceptor alpha 1A): cellular pActivity 5.09
- ADRA2A (adrenoceptor alpha 2A): biochemical pActivity 5.21; cellular pActivity 6.83
- ADRA2B (adrenoceptor alpha 2B): cellular pActivity 5.92
- ADRA2C (adrenoceptor alpha 2C): cellular pActivity 6.24
- ATG4B (autophagy related 4B cysteine peptidase): biochemical pActivity 5.15
- CACNA1C (calcium voltage-gated channel subunit alpha1 C): cellular pActivity 4.3
- CASP2 (caspase 2): biochemical pActivity 4.68
- CHRM1 (cholinergic receptor muscarinic 1): cellular pActivity 7.48
- CHRM2 (cholinergic receptor muscarinic 2): biochemical pActivity 6.08; cellular pActivity 7.16
- CHRM3 (cholinergic receptor muscarinic 3): cellular pActivity 7.8
- CHRM4 (cholinergic receptor muscarinic 4): cellular pActivity 7.4
- CHRM5 (cholinergic receptor muscarinic 5): cellular pActivity 8.07
- DRD1 (dopamine receptor D1): biochemical pActivity 5.32
- DRD3 (dopamine receptor D3): biochemical pActivity 6.26
- EGFR (epidermal growth factor receptor): cellular pActivity 5.46
- ERBB2 (erb-b2 receptor tyrosine kinase 2): cellular pActivity 5.73
- ESR1 (estrogen receptor 1): biochemical pActivity 4.75
- FFP: biochemical pActivity 4.3
- FTL (ferritin light chain): biochemical pActivity 4.5
- FYN (FYN proto-oncogene, Src family tyrosine kinase): cellular pActivity 6.53
- GROL: biochemical pActivity 5.22
- GROS: biochemical pActivity 5.22
- HIF1A (hypoxia inducible factor 1 subunit alpha): biochemical pActivity 4.3
- HRH3 (histamine receptor H3): biochemical pActivity 4.89
- HSP90AA1 (heat shock protein 90 alpha family class A member 1): biochemical pActivity 5.38
- HSPD1 (heat shock protein family D (Hsp60) member 1): biochemical pActivity 5.22
- HSPE1 (heat shock protein family E (Hsp10) member 1): biochemical pActivity 5.22
- HTR1A (5-hydroxytryptamine receptor 1A): biochemical pActivity 5.01; cellular pActivity 5.67
- HTR2A (5-hydroxytryptamine receptor 2A): cellular pActivity 5.77
- HTR2B (5-hydroxytryptamine receptor 2B): cellular pActivity 5.35
- HTR2C (5-hydroxytryptamine receptor 2C): cellular pActivity 6.03
- HTT (huntingtin): biochemical pActivity 4.8
- KCNH2 (potassium voltage-gated channel subfamily H member 2): biochemical pActivity 5.89
- KMT2A (lysine methyltransferase 2A): biochemical pActivity 4.3
- LCK (LCK proto-oncogene, Src family tyrosine kinase): cellular pActivity 5.5
- LEF: biochemical pActivity 4.5
- LMNA (lamin A/C): biochemical pActivity 5.25
- MAPK1 (mitogen-activated protein kinase 1): biochemical pActivity 4.4
- MAPT (microtubule associated protein tau): biochemical pActivity 6.6
- MC4R (melanocortin 4 receptor): cellular pActivity 5.3
- MC5R (melanocortin 5 receptor): cellular pActivity 5.44
- MEN1 (menin 1): biochemical pActivity 4.65
- OPRM1 (opioid receptor mu 1): biochemical pActivity 5.29
- PDE4A (phosphodiesterase 4A): biochemical pActivity 4.9
- PF3D7_1443900: biochemical pActivity 5.39
- PGR (progesterone receptor): biochemical pActivity 5.34
- PLA2G1B (phospholipase A2 group IB): biochemical pActivity 5.08
- PTGS1 (prostaglandin-endoperoxide synthase 1): biochemical pActivity 5.37
- RAD52 (RAD52 DNA repair protein): biochemical pActivity 5.4
- RORC (RAR related orphan receptor C): biochemical pActivity 5.6
- SCN5A (sodium voltage-gated channel alpha subunit 5): cellular pActivity 4.44
- SLC18A2 (solute carrier family 18 member A2): biochemical pActivity 6.14
- SLC5A7 (solute carrier family 5 member 7): biochemical pActivity 4.49
- SLC6A2 (solute carrier family 6 member 2): biochemical pActivity 5.64; cellular pActivity 5.58
- SLC6A3 (solute carrier family 6 member 3): biochemical pActivity 5.62; cellular pActivity 5.25
- SLC6A4 (solute carrier family 6 member 4): biochemical pActivity 5.53; cellular pActivity 5.92
- TACR2 (tachykinin receptor 2): cellular pActivity 5.3
- TBXA2R (thromboxane A2 receptor): cellular pActivity 5.47
- TBXAS1 (thromboxane A synthase 1): cellular pActivity 5.19
- TSHR (thyroid stimulating hormone receptor): biochemical pActivity 5.2
